Disease: alpha-thalassemia myelodysplasia syndrome
Species: Danio rerio
Database: Alliance of Genome Resources disease annotations
Description: A syndrome characterized by acquired alpha-thalassemia in association with a multilineage myelodysplasia that has material basis in somatic mutation in the ATRX gene on chromosome Xq21.1.
Identifier: DOID:0112125
Synonyms: acquired HbH disease; acquired hemoglobin H disease; alpha-thalassemia-myelodysplastic syndrome; ATMDS
Parent terms: is a X-linked monogenic disease; is a myelodysplastic syndrome; is a alpha thalassemia
Evidence codes: IEA electronic annotation

Associated genes (1):
- atrx (ATRX chromatin remodeler): implicated via orthology, IEA based on ATRX (Hsa)
